GO term: neurotransmitter:sodium symporter activity
Species: Homo sapiens
Database: Gene Ontology annotations
Description: Enables the transfer of a solute or solutes from one side of a membrane to the other according to the reaction: neurotransmitter(out) + Na+(out) = neurotransmitter(in) + Na+(in).
Identifier: GO:0005328
Synonyms: sodium/neurotransmitter symporter activity
Parent terms: is a neurotransmitter transmembrane transporter activity; is a solute:sodium symporter activity
Aspect: molecular function
Evidence codes: IEA electronic annotation

Genes annotated directly (1):
- SLC6A2 (solute carrier family 6 member 2): enables, IEA
